MITOCHONDRIAL DISEASE
Homo sapiens, Enrichr library ClinVar 2025

Set type: genes associated with a disease
Resource: https://www.ncbi.nlm.nih.gov/clinvar/

Genes (36):
AARS2, ABCB7, ACO2, C1QBP, COQ2, COQ8A, COX20, DGUOK, DMD, DNM1L, FANCI, FOXRED1, GFER, MECR, MED12, MPV17, MRPS22, MYBPC3, NDUFAF6, NDUFAF8, NDUFS4, PDHX, POLGARF, PUS1, RARS2,
RMND1, RRM2B, SCN1A, SLC25A4, SLC52A2, SPG7, SURF1, TK2, TMEM126B, TRIT1, TWNK
